lumenal side of endoplasmic reticulum membrane
Caenorhabditis elegans, Gene Ontology annotations

The leaflet of the endoplasmic reticulum membrane that faces the lumen, including any protein embedded in, attached to, or peripherally associated with it.

Identifier: GO:0098553
Parent terms: is a lumenal side of membrane; part of endoplasmic reticulum membrane
Aspect: cellular component
Evidence codes: IBA biological aspect of ancestor

Genes annotated directly (3):
- imp-1 (IntraMembrane Protease (IMPAS) family): is active in, IBA
- imp-2 (Intramembrane protease 2): is active in, IBA
- imp-3 (IntraMembrane Protease (IMPAS) family): is active in, IBA
